UDP-xylosyltransferase activity (GO:0035252)
Mus musculus, miEAA, GO Annotations indirect mature

microRNAs (38):
- mmu-miR-466f-3p
- mmu-miR-149-5p
- mmu-miR-339-5p
- mmu-miR-431-5p
- mmu-miR-1946a
- mmu-miR-495-3p
- mmu-miR-19b-3p
- mmu-miR-9-5p
- mmu-let-7b-5p
- mmu-miR-24-3p
- mmu-miR-665-3p
- mmu-miR-466h-3p
- mmu-miR-10b-5p
- mmu-miR-466o-3p
- mmu-miR-3082-5p
- mmu-miR-26a-5p
- mmu-miR-1195
- mmu-miR-10a-5p
- mmu-miR-804
- mmu-miR-362-3p
- mmu-miR-466i-3p
- mmu-miR-1192
- mmu-miR-5126
- mmu-miR-669e-5p
- mmu-miR-377-3p
- mmu-miR-709
- mmu-miR-362-5p
- mmu-miR-466m-3p
- mmu-miR-3089-5p
- mmu-miR-1199-5p
- mmu-miR-329-3p
- mmu-miR-124-3p
- mmu-miR-706
- mmu-miR-505-3p
- mmu-miR-425-5p
- mmu-miR-694
- mmu-miR-17-5p
- mmu-miR-546
